Disease: neonatal respiratory failure
Species: Homo sapiens
Database: Alliance of Genome Resources disease annotations
Description: A respiratory failure that is characterized by inadequate gas exchange by the respiratory system in neonates.
Identifier: DOID:11161
Synonyms: respiratory failure of newborn
Parent terms: is a respiratory failure
Child terms with annotated genes: congenital myopathy 15 (1); developmental and epileptic encephalopathy 71 (2)
Evidence codes: IAGP association of genotype and phenotype

Associated genes (2):
- RALGAPA1 (Ral GTPase activating protein catalytic subunit alpha 1): implicated, IAGP
- ABCA3 (ATP binding cassette subfamily A member 3): implicated, IAGP PMID:22337229

Further genes annotated to more specific terms (3):
- GLS2 (glutaminase 2)
- TNNC2 (troponin C2, fast skeletal type)
- GLS (glutaminase)
